FAM21A
Homo sapiens, Harmonizome dataset Pathway Commons Protein-Protein Interactions

family with sequence similarity 21, member A.  (NCBI Entrez Gene Database, 387680)

Link: http://www.ncbi.nlm.nih.gov/gene/387680
Set type: interacting protein
Association: protein-protein associations from low-throughput or high-throughput protein-protein interaction data
Measurement: association by data aggregation

Genes (490):
ABR, ACAP2, ACOT11, ACTN4, ACTR10, ACTR1A, ACTR1B, ADAM10, ADRM1, AGK, AHNAK, AIDA, AKT1S1, ANKFY1, ANKRD11, ANXA1, ANXA11, ANXA2, ANXA3, ANXA4, ANXA5, ANXA6, ANXA7, ANXA9, AP1G1,
AP1M2, AP2A1, AP2B1, AP3D1, ARAP1, ARCN1, ARF1, ARF4, ARHGAP35, ARHGAP8, ARHGEF10L, ARL1, ARL2, ARL6IP1, ARL8A, ASAH1, ASPSCR1, ATG5, ATG7, ATM, ATP6V0C, ATP6V0D1, ATP6V1A, ATP6V1B2, ATP6V1C1,
ATP6V1C2, ATP6V1D, ATP6V1E1, ATP6V1G1, ATP6V1H, BAZ1A, BAZ1B, BCAP29, BCAP31, BCCIP, BET1, BIN1, BLOC1S5, BLOC1S6, CAB39, CACYBP, CADPS2, CALR, CANX, CAPZA1, CARMIL1, CASK, CCDC50, CCND1, CD2AP,
CDC42, CDC42BPB, CDC5L, CDIPT, CDK1, CDK4, CDK5, CENPV, CFL1, CHD3, CHD4, CHMP1A, CHMP1B, CHMP2A, CHMP5, CHP1, CISD2, CKAP5, CLTA, CLTC, CNN2, CNOT1, CNOT12, CNPY3, COG3,
COG4, COMMD3, COPB1, COPB2, COPE, COPG1, COPZ1, CPNE1, CPNE3, CSNK1A1, CSNK2A2, CTNNB1, CTNND1, DCTN1, DCTN2, DCTN3, DCTN4, DCTN6, DGKK, DGKQ, DIAPH1, DIDO1, DNM2, DNMBP, DOCK1,
DOCK5, DOCK6, DST, DUSP3, DYNC1H1, DYNC1I2, DYNC1LI2, ECSIT, EHD1, EHD4, EIF2B1, EIF2B2, EIF2B3, EIF2B4, EIF2B5, EIF2D, ELMO3, EPB41L2, EPHA2, EPS8, EPS8L2, EPS8L3, ERGIC1, ERGIC3, ERLIN1,
ERLIN2, EXOC1, EXOC2, EXOC3, EXOC4, EXOC5, EXOC6, EXOC7, EXOC8, FGD4, FLNB, FLOT1, FNBP1L, FRMPD3, GAA, GBF1, GDI2, GIGYF2, GLYR1, GNA11, GNAI1, GNAI2, GNAI3, GNAS, GNB1,
GOLIM4, GOLPH3, GOPC, GOSR1, GOSR2, GPRC5A, GRB2, GRIPAP1, GSK3B, HCFC1, HGS, HLA-C, HOOK1, HSPA1B, HTT, ILKAP, IPCEF1, IQGAP1, IQGAP2, IQGAP3, IST1, JAK1, KIF1A, KIF20B, KIF2A,
KIF4A, KIF5B, KIFC1, KLC1, KLC2, KLC4, LAMP1, LGMN, LGR5, LIN7C, LMO7, LRCH4, LRP10, MAD2L1, MAP2K3, MAP2K4, MAPK1, MAPK14, MAPK3, MAPK7, MAPK8, MAPK8IP3, MAPKAPK3, MAPRE1, MARK2,
MCM2, MOSPD2, MTOR, MVP, MYH9, MYO7B, MYOF, NAPG, NCAPG, NIBAN2, NRAS, NRBP1, NSF, NSMCE3, NUDC, NUP50, OSBP, OSBPL10, PAAF1, PDCD4, PDCD6, PDCD6IP, PDS5A, PDS5B, PGAM5,
PHB1, PHB2, PIK3C2B, PIK3R1, PIN1, PITPNA, PITPNB, PKN2, PLA2G4A, PLA2G4B, PLEC, PLEK2, PLEKHA2, PLEKHA5, PLEKHA7, PLEKHF2, PLEKHG3, PLEKHH1, PLEKHO2, PLIN3, PLS1, PPM1A, PPP1CA, PPP1CB, PPP1R7,
PPP1R9B, PPP2CA, PPP4R3A, PPP5C, PRAF2, PRKAB1, PRKAG1, PRKAR2A, PRKCD, PRKDC, PSEN1, PTK2, PTP4A1, PTPN1, RAB10, RAB11B, RAB13, RAB14, RAB17, RAB18, RAB19, RAB1A, RAB21, RAB23, RAB2A,
RAB33B, RAB35, RAB3GAP1, RAB43, RAB5A, RAB5B, RAB5C, RAB6A, RAB7A, RAB8A, RAB9A, RABAC1, RABEP1, RABL3, RABL6, RAC1, RACGAP1, RACK1, RALA, RALB, RAN, RANBP1, RANBP17, RANGAP1, RAP1A,
RAP1GDS1, RAP2B, RAPGEF4, RASL11A, RBX1, RHEB, RHOA, RHOT1, RHOT2, RIF1, RIMS1, RINT1, RMND1, ROCK1, ROCK2, RPS6KA5, RRAS2, RSF1, RSU1, RTN3, SACM1L, SAR1A, SCAMP1, SCAMP2, SCAMP3,
SCARB2, SCFD1, SCFD2, SCP2, SDF4, SEC22B, SEC23A, SEC31A, SEC61A1, SEC61B, SEL1L, SEPTIN10, SEPTIN11, SEPTIN14, SEPTIN2, SEPTIN7, SEPTIN8, SEPTIN9, SFT2D3, SGK3, SH3KBP1, SHB, SIGMAR1, SKP1, SLC25A33,
SLC30A9, SMAD2, SMAD4, SMC1A, SMC2, SMC3, SMC4, SNAP23, SNF8, SNPH, SNX1, SNX12, SNX13, SNX14, SNX2, SNX3, SNX4, SNX5, SPECC1L, SPTBN1, STAG1, STAM, STAMBPL1, STARD10, STARD5,
STAT1, STAT3, STEAP3, STOML2, STX12, STX16, STX17, STX18, STX3, STX4, STX5, STXBP2, STXBP3, SWAP70, SYK, SYNE2, SYNJ2BP, TAGLN2, TAP1, TAP2, TBC1D4, TBC1D5, TEC, TFRC, TJP1,
TJP2, TLN1, TLN2, TM9SF1, TMED10, TNFAIP8, TOM1, TP53BP2, TPX2, TRAPPC3, TRAPPC4, TRIM24, TRIM28, TRRAP, TXLNA, TXLNG, UBC, UCHL3, UHRF1, ULK3, UNC93B1, URGCP, USE1, USH1C, USP8,
USP9X, VAC14, VAMP3, VAMP7, VAMP8, VAPA, VAPB, VASP, VAV2, VIPAS39, VPS16, VPS18, VPS25, VPS26A, VPS28, VPS29, VPS33A, VPS33B, VPS35, VPS36, VPS37B, VPS4A, VPS4B, VPS51, VTA1,
VTI1A, WASF2, WASHC2C, WASHC3, WASHC4, WASHC5, WASL, XPO4, XPO7, XPOT, ZFPL1, ZFYVE1, ZW10, ZWILCH, ZWINT
